mitochondrial ATP-gated potassium channel complex
Canis lupus familiaris, Gene Ontology annotations

A protein-containing complex that is capable of the ATP-dependent diffusion of a potassium ion across the mitochondrial inner membrane.

Identifier: GO:0062157
Parent terms: is a potassium channel complex
Aspect: cellular component
Evidence codes: IEA electronic annotation

Genes annotated directly (2):
- ABCB8 (ATP binding cassette subfamily B member 8): part of, IEA
- CCDC51 (coiled-coil domain containing 51): part of, IEA
